regulation of metabolic process
Homo sapiens, miEAA, miRPathDB GO Biological process mature

microRNAs (321):
hsa-let-7a-3p, hsa-let-7a-5p, hsa-let-7b-3p, hsa-let-7b-5p, hsa-let-7c-3p, hsa-let-7c-5p, hsa-let-7e-5p, hsa-let-7f-1-3p, hsa-let-7f-2-3p, hsa-miR-100-5p, hsa-miR-101-3p, hsa-miR-101-5p, hsa-miR-103a-3p, hsa-miR-106a-5p, hsa-miR-106b-3p, hsa-miR-106b-5p, hsa-miR-107, hsa-miR-10a-5p, hsa-miR-10b-5p, hsa-miR-1179, hsa-miR-1180-3p, hsa-miR-1181, hsa-miR-1184, hsa-miR-1185-1-3p, hsa-miR-1185-2-3p,
hsa-miR-1207-5p, hsa-miR-1229-3p, hsa-miR-124-3p, hsa-miR-1246, hsa-miR-1252-3p, hsa-miR-1255a, hsa-miR-1255b-5p, hsa-miR-125a-5p, hsa-miR-125b-5p, hsa-miR-126-3p, hsa-miR-126-5p, hsa-miR-1277-5p, hsa-miR-128-1-5p, hsa-miR-128-3p, hsa-miR-1296-5p, hsa-miR-1297, hsa-miR-130a-3p, hsa-miR-130b-3p, hsa-miR-133b, hsa-miR-134-5p, hsa-miR-1343-5p, hsa-miR-135a-5p, hsa-miR-135b-5p, hsa-miR-138-5p, hsa-miR-139-5p,
hsa-miR-140-5p, hsa-miR-141-3p, hsa-miR-142-3p, hsa-miR-143-3p, hsa-miR-144-3p, hsa-miR-145-5p, hsa-miR-1468-3p, hsa-miR-146a-5p, hsa-miR-148a-3p, hsa-miR-149-5p, hsa-miR-152-3p, hsa-miR-155-5p, hsa-miR-15a-5p, hsa-miR-15b-5p, hsa-miR-16-2-3p, hsa-miR-16-5p, hsa-miR-17-3p, hsa-miR-17-5p, hsa-miR-181a-5p, hsa-miR-181b-5p, hsa-miR-181c-5p, hsa-miR-181d-5p, hsa-miR-182-5p, hsa-miR-183-5p, hsa-miR-184,
hsa-miR-185-5p, hsa-miR-186-5p, hsa-miR-18a-5p, hsa-miR-190a-3p, hsa-miR-192-5p, hsa-miR-193b-3p, hsa-miR-194-5p, hsa-miR-195-3p, hsa-miR-195-5p, hsa-miR-196a-5p, hsa-miR-196b-5p, hsa-miR-198, hsa-miR-199a-3p, hsa-miR-199a-5p, hsa-miR-199b-5p, hsa-miR-19a-3p, hsa-miR-19b-3p, hsa-miR-200a-3p, hsa-miR-200a-5p, hsa-miR-200b-3p, hsa-miR-200c-3p, hsa-miR-202-3p, hsa-miR-203a-3p, hsa-miR-203a-5p, hsa-miR-204-5p,
hsa-miR-205-5p, hsa-miR-206, hsa-miR-20a-5p, hsa-miR-20b-5p, hsa-miR-21-5p, hsa-miR-210-3p, hsa-miR-2110, hsa-miR-212-3p, hsa-miR-214-3p, hsa-miR-215-5p, hsa-miR-218-5p, hsa-miR-22-3p, hsa-miR-221-3p, hsa-miR-222-3p, hsa-miR-223-3p, hsa-miR-224-5p, hsa-miR-23a-3p, hsa-miR-23b-3p, hsa-miR-24-3p, hsa-miR-2467-5p, hsa-miR-25-3p, hsa-miR-26a-5p, hsa-miR-27a-3p, hsa-miR-27b-3p, hsa-miR-296-3p,
hsa-miR-29a-3p, hsa-miR-29b-3p, hsa-miR-29c-3p, hsa-miR-300, hsa-miR-301a-3p, hsa-miR-301a-5p, hsa-miR-301b-3p, hsa-miR-302a-5p, hsa-miR-30a-3p, hsa-miR-30a-5p, hsa-miR-30b-5p, hsa-miR-30c-5p, hsa-miR-30d-5p, hsa-miR-30e-5p, hsa-miR-31-3p, hsa-miR-31-5p, hsa-miR-3150a-3p, hsa-miR-3158-5p, hsa-miR-3175, hsa-miR-3177-3p, hsa-miR-3188, hsa-miR-3191-5p, hsa-miR-32-5p, hsa-miR-3201, hsa-miR-320b,
hsa-miR-320c, hsa-miR-324-3p, hsa-miR-329-5p, hsa-miR-331-3p, hsa-miR-339-3p, hsa-miR-33a-5p, hsa-miR-33b-5p, hsa-miR-340-5p, hsa-miR-342-3p, hsa-miR-34a-3p, hsa-miR-34a-5p, hsa-miR-34b-5p, hsa-miR-34c-5p, hsa-miR-3609, hsa-miR-361-5p, hsa-miR-363-3p, hsa-miR-3666, hsa-miR-367-3p, hsa-miR-3678-3p, hsa-miR-3680-3p, hsa-miR-3692-3p, hsa-miR-374a-5p, hsa-miR-378a-3p, hsa-miR-381-3p, hsa-miR-3925-3p,
hsa-miR-410-3p, hsa-miR-422a, hsa-miR-423-3p, hsa-miR-423-5p, hsa-miR-424-5p, hsa-miR-425-3p, hsa-miR-425-5p, hsa-miR-4261, hsa-miR-4262, hsa-miR-4278, hsa-miR-429, hsa-miR-4295, hsa-miR-4302, hsa-miR-4305, hsa-miR-4328, hsa-miR-4447, hsa-miR-4464, hsa-miR-4467, hsa-miR-4472, hsa-miR-448, hsa-miR-449a, hsa-miR-4501, hsa-miR-450b-5p, hsa-miR-451a, hsa-miR-452-5p,
hsa-miR-454-3p, hsa-miR-4653-5p, hsa-miR-4666a-3p, hsa-miR-4678, hsa-miR-4699-5p, hsa-miR-4712-5p, hsa-miR-4720-3p, hsa-miR-4748, hsa-miR-4761-3p, hsa-miR-4768-5p, hsa-miR-4791, hsa-miR-4795-3p, hsa-miR-4804-3p, hsa-miR-484, hsa-miR-486-3p, hsa-miR-488-5p, hsa-miR-490-5p, hsa-miR-491-5p, hsa-miR-493-3p, hsa-miR-494-3p, hsa-miR-495-3p, hsa-miR-497-5p, hsa-miR-5007-3p, hsa-miR-5011-5p, hsa-miR-503-5p,
hsa-miR-505-3p, hsa-miR-505-5p, hsa-miR-507, hsa-miR-510-5p, hsa-miR-519a-3p, hsa-miR-519b-3p, hsa-miR-519c-3p, hsa-miR-519d-3p, hsa-miR-541-5p, hsa-miR-543, hsa-miR-548aa, hsa-miR-548ac, hsa-miR-548ae-3p, hsa-miR-548ah-3p, hsa-miR-548ah-5p, hsa-miR-548aj-3p, hsa-miR-548aj-5p, hsa-miR-548am-3p, hsa-miR-548ap-3p, hsa-miR-548aq-3p, hsa-miR-548at-3p, hsa-miR-548at-5p, hsa-miR-548aw, hsa-miR-548ay-3p, hsa-miR-548az-5p,
hsa-miR-548c-3p, hsa-miR-548d-3p, hsa-miR-548e-5p, hsa-miR-548f-5p, hsa-miR-548g-5p, hsa-miR-548j-3p, hsa-miR-548l, hsa-miR-548n, hsa-miR-548t-3p, hsa-miR-548t-5p, hsa-miR-548x-3p, hsa-miR-548x-5p, hsa-miR-557, hsa-miR-561-3p, hsa-miR-5681a, hsa-miR-5681b, hsa-miR-5688, hsa-miR-5692a, hsa-miR-582-5p, hsa-miR-583, hsa-miR-605-3p, hsa-miR-607, hsa-miR-6076, hsa-miR-615-3p, hsa-miR-625-3p,
hsa-miR-625-5p, hsa-miR-646, hsa-miR-647, hsa-miR-6512-5p, hsa-miR-656-3p, hsa-miR-664a-3p, hsa-miR-671-5p, hsa-miR-6732-5p, hsa-miR-6755-3p, hsa-miR-6756-5p, hsa-miR-6763-5p, hsa-miR-6766-5p, hsa-miR-6789-5p, hsa-miR-6797-3p, hsa-miR-6800-5p, hsa-miR-6805-5p, hsa-miR-6809-3p, hsa-miR-6824-5p, hsa-miR-6826-5p, hsa-miR-6833-3p, hsa-miR-6835-3p, hsa-miR-6838-5p, hsa-miR-7-1-3p, hsa-miR-7159-5p, hsa-miR-744-5p,
hsa-miR-770-5p, hsa-miR-7844-5p, hsa-miR-8076, hsa-miR-877-3p, hsa-miR-877-5p, hsa-miR-889-3p, hsa-miR-892b, hsa-miR-9-3p, hsa-miR-9-5p, hsa-miR-92a-1-5p, hsa-miR-92a-2-5p, hsa-miR-92a-3p, hsa-miR-92b-3p, hsa-miR-93-5p, hsa-miR-935, hsa-miR-939-5p, hsa-miR-95-5p, hsa-miR-96-5p, hsa-miR-98-3p, hsa-miR-98-5p, hsa-miR-99a-5p
